# Transcription factor ii e (TFIIE)

Organism: Drosophila melanogaster
Source: FlyBase gene groups

Members (2):
- TfIIEalpha (Transcription factor IIEalpha)
- TfIIEbeta (Transcription factor IIEbeta)

Identifier: FBgg0000348
Parent terms: subgroup of General transcription factors (GTF)
